# iron chaperone activity

Organism: Bos taurus
Source: Gene Ontology annotations
Aspect: molecular function
Evidence codes: IBA biological aspect of ancestor; ISS sequence or structural similarity

Directly binding to and delivering iron ions to a target protein.

Genes annotated directly (2):
- DPH3 (diphthamide biosynthesis 3): enables, ISS
- FXN (frataxin): enables, IBA

Identifier: GO:0034986
Synonyms: iron carrier activity
Parent terms: is a metallochaperone activity
